Organism: Homo sapiens
Source: miEAA, GO Annotations indirect mature

microRNAs (225):
hsa-miR-4722-5p, hsa-miR-6884-5p, hsa-miR-7114-5p, hsa-miR-619-5p, hsa-miR-30b-3p, hsa-miR-6514-5p, hsa-miR-519a-5p, hsa-miR-526a-5p, hsa-miR-4294, hsa-miR-4330, hsa-miR-527, hsa-miR-373-5p, hsa-miR-371b-5p, hsa-miR-130b-3p, hsa-miR-7151-5p, hsa-miR-361-5p, hsa-miR-520c-3p, hsa-miR-3613-3p, hsa-miR-181a-3p, hsa-miR-1277-5p, hsa-miR-6088, hsa-miR-26a-5p, hsa-miR-5585-5p, hsa-miR-6779-5p, hsa-miR-219b-3p,
hsa-miR-520b-3p, hsa-miR-4676-3p, hsa-miR-663b, hsa-miR-15a-5p, hsa-let-7b-5p, hsa-miR-4478, hsa-miR-27b-5p, hsa-miR-892c-3p, hsa-miR-3929, hsa-miR-1273h-5p, hsa-miR-6808-5p, hsa-miR-526b-3p, hsa-miR-30c-5p, hsa-miR-17-3p, hsa-miR-3689b-3p, hsa-miR-302e, hsa-miR-519d-3p, hsa-miR-338-3p, hsa-miR-510-3p, hsa-miR-181a-5p, hsa-miR-17-5p, hsa-miR-891a-3p, hsa-miR-3683, hsa-miR-4537, hsa-miR-4505,
hsa-miR-6799-5p, hsa-miR-134-3p, hsa-miR-4677-5p, hsa-miR-5001-3p, hsa-miR-6844, hsa-miR-93-5p, hsa-miR-106b-5p, hsa-miR-330-5p, hsa-miR-3689a-3p, hsa-miR-1304-3p, hsa-miR-5089-5p, hsa-miR-383-3p, hsa-miR-6806-5p, hsa-miR-4327, hsa-miR-195-5p, hsa-miR-616-5p, hsa-miR-556-5p, hsa-miR-15b-5p, hsa-miR-3667-3p, hsa-miR-6883-5p, hsa-miR-519b-5p, hsa-miR-452-5p, hsa-miR-1910-3p, hsa-miR-21-5p, hsa-miR-8055,
hsa-miR-2052, hsa-miR-4695-5p, hsa-miR-1273c, hsa-miR-523-5p, hsa-miR-520g-3p, hsa-miR-4708-5p, hsa-miR-192-5p, hsa-miR-6759-3p, hsa-miR-92a-3p, hsa-miR-1247-3p, hsa-miR-541-3p, hsa-miR-2115-5p, hsa-miR-518a-5p, hsa-miR-518d-5p, hsa-miR-3689c, hsa-miR-518f-5p, hsa-miR-5589-5p, hsa-miR-6511a-5p, hsa-miR-6513-3p, hsa-miR-640, hsa-miR-6734-3p, hsa-miR-512-5p, hsa-miR-302c-3p, hsa-miR-1179, hsa-miR-4770,
hsa-miR-132-3p, hsa-miR-3612, hsa-miR-1324, hsa-let-7e-3p, hsa-miR-6868-3p, hsa-miR-204-3p, hsa-miR-193b-3p, hsa-miR-5586-5p, hsa-miR-4659b-3p, hsa-miR-4284, hsa-miR-372-5p, hsa-miR-212-3p, hsa-miR-7108-5p, hsa-miR-1827, hsa-miR-4433a-3p, hsa-miR-5787, hsa-miR-4777-5p, hsa-miR-3198, hsa-miR-520c-5p, hsa-miR-4314, hsa-miR-183-5p, hsa-miR-24-3p, hsa-miR-3192-5p, hsa-miR-3529-3p, hsa-miR-129-5p,
hsa-miR-628-5p, hsa-miR-4646-5p, hsa-miR-615-3p, hsa-miR-1289, hsa-miR-361-3p, hsa-miR-2681-5p, hsa-miR-8082, hsa-miR-4662a-5p, hsa-let-7e-5p, hsa-miR-510-5p, hsa-miR-1185-1-3p, hsa-miR-4659a-3p, hsa-miR-1307-3p, hsa-miR-6780a-5p, hsa-miR-302a-3p, hsa-miR-940, hsa-miR-4486, hsa-miR-7157-5p, hsa-miR-4638-5p, hsa-let-7d-3p, hsa-miR-2467-3p, hsa-miR-6778-3p, hsa-miR-518e-5p, hsa-miR-3664-5p, hsa-miR-519c-5p,
hsa-miR-485-5p, hsa-miR-6499-3p, hsa-miR-6787-3p, hsa-miR-4731-5p, hsa-miR-4768-3p, hsa-miR-520e-3p, hsa-miR-7977, hsa-miR-3664-3p, hsa-miR-6506-5p, hsa-miR-6785-5p, hsa-miR-770-5p, hsa-miR-302f, hsa-miR-652-3p, hsa-miR-149-3p, hsa-miR-373-3p, hsa-miR-4305, hsa-miR-7160-5p, hsa-miR-7106-5p, hsa-miR-665, hsa-miR-16-5p, hsa-miR-3178, hsa-miR-4639-3p, hsa-miR-302b-3p, hsa-miR-6794-3p, hsa-miR-20a-5p,
hsa-miR-4728-5p, hsa-miR-512-3p, hsa-miR-6893-5p, hsa-miR-302d-3p, hsa-miR-6892-3p, hsa-miR-5011-5p, hsa-miR-1245a, hsa-miR-22-5p, hsa-miR-514a-5p, hsa-miR-143-3p, hsa-miR-4649-3p, hsa-miR-578, hsa-miR-4310, hsa-miR-20b-5p, hsa-miR-4681, hsa-miR-106a-5p, hsa-miR-6790-3p, hsa-miR-25-5p, hsa-miR-326, hsa-miR-5692a, hsa-miR-1224-3p, hsa-miR-371a-5p, hsa-miR-7107-5p, hsa-miR-1185-2-3p, hsa-miR-650,
hsa-miR-1-3p, hsa-miR-6821-3p, hsa-miR-1234-3p, hsa-miR-186-3p, hsa-miR-2116-5p, hsa-miR-335-5p, hsa-miR-522-5p, hsa-miR-372-3p, hsa-miR-190a-3p, hsa-miR-7155-3p, hsa-miR-98-5p, hsa-miR-520d-3p, hsa-miR-4728-3p, hsa-miR-186-5p, hsa-miR-3182, hsa-miR-4309, hsa-miR-4508, hsa-miR-4712-5p, hsa-miR-8079, hsa-miR-3136-3p, hsa-miR-520a-3p, hsa-miR-150-5p, hsa-miR-520h, hsa-miR-4534, hsa-miR-378a-5p

microRNA set: Golgi localization (GO:0051645)
